Organism: Homo sapiens
Source: miEAA, GO Annotations indirect mature

microRNAs (88):
hsa-miR-103a-2-5p, hsa-miR-106a-5p, hsa-miR-106b-5p, hsa-miR-1236-5p, hsa-miR-124-3p, hsa-miR-130a-3p, hsa-miR-130b-3p, hsa-miR-135a-3p, hsa-miR-1468-3p, hsa-miR-148b-3p, hsa-miR-150-5p, hsa-miR-17-5p, hsa-miR-181a-5p, hsa-miR-186-3p, hsa-miR-19a-3p, hsa-miR-19b-3p, hsa-miR-20a-5p, hsa-miR-20b-5p, hsa-miR-2116-3p, hsa-miR-219a-1-3p, hsa-miR-24-3p, hsa-miR-298, hsa-miR-29a-3p, hsa-miR-29b-3p, hsa-miR-29c-3p,
hsa-miR-301a-3p, hsa-miR-301b-3p, hsa-miR-302c-5p, hsa-miR-302f, hsa-miR-3143, hsa-miR-323a-3p, hsa-miR-335-5p, hsa-miR-3663-3p, hsa-miR-3666, hsa-miR-374b-3p, hsa-miR-3923, hsa-miR-3977, hsa-miR-4275, hsa-miR-4295, hsa-miR-4433b-3p, hsa-miR-4437, hsa-miR-4471, hsa-miR-4524a-5p, hsa-miR-4524b-5p, hsa-miR-4528, hsa-miR-454-3p, hsa-miR-4642, hsa-miR-4674, hsa-miR-4713-5p, hsa-miR-4715-5p,
hsa-miR-4735-5p, hsa-miR-4786-5p, hsa-miR-4797-5p, hsa-miR-5002-3p, hsa-miR-513a-3p, hsa-miR-519a-3p, hsa-miR-519b-3p, hsa-miR-519c-3p, hsa-miR-519d-3p, hsa-miR-526b-3p, hsa-miR-532-3p, hsa-miR-548aj-5p, hsa-miR-548aw, hsa-miR-548az-5p, hsa-miR-548f-5p, hsa-miR-548g-5p, hsa-miR-548t-5p, hsa-miR-548x-5p, hsa-miR-5584-5p, hsa-miR-571, hsa-miR-576-5p, hsa-miR-624-5p, hsa-miR-629-3p, hsa-miR-6501-3p, hsa-miR-6504-3p,
hsa-miR-656-3p, hsa-miR-6715b-3p, hsa-miR-6750-5p, hsa-miR-6822-5p, hsa-miR-6844, hsa-miR-6867-3p, hsa-miR-6885-3p, hsa-miR-759, hsa-miR-769-5p, hsa-miR-8059, hsa-miR-8065, hsa-miR-93-5p, hsa-miR-9500

microRNA set: luteinizing hormone signaling pathway (GO:0042700)
